Organism: Bos taurus
Source: Gene Ontology annotations
Aspect: biological process
Evidence codes: IEA electronic annotation

Genes annotated directly (2):
- SLC25A44 (solute carrier family 25 member 44): involved in, IEA
- SLC38A9 (solute carrier family 38 member 9): involved in, IEA

Further genes annotated to more specific terms (7):
LLGL2, SLC43A1, SLC43A2, SLC6A15, SLC6A17, SLC7A6, SLC7A7

GO term: branched-chain amino acid transport
The directed movement of branched-chain amino acids into, out of or within a cell, or between cells, by means of some agent such as a transporter or pore. Branched-chain amino acids are amino acids with a branched carbon skeleton without rings.
Identifier: GO:0015803
Synonyms: branched-chain aliphatic amino acid transport; branched-chain amino-acid anion transport
Parent terms: is a carboxylic acid transport; is a nitrogen compound transport
Child terms with annotated genes: isoleucine transport (2); L-leucine transport (7); valine transport (1)
